# sphingosine and sphingosine-1-phosphate metabolism

Organism: Homo sapiens
Source: HumanCyc, ConsensusPathDB

Genes (9):
SGPP1, ACER2, ASAH1, ASAH2, SPHK2, PTGR1, ACER1, SGPP2, SPHK1
